# B3GNT7

Organism: Homo sapiens
Source: miEAA, miRTarBase mature

microRNAs (14):
hsa-miR-129-1-3p, hsa-miR-129-2-3p, hsa-miR-3613-3p, hsa-miR-3658, hsa-miR-384, hsa-miR-4668-5p, hsa-miR-4687-5p, hsa-miR-5571-3p, hsa-miR-5588-3p, hsa-miR-6507-3p, hsa-miR-6779-3p, hsa-miR-6832-3p, hsa-miR-7856-5p, hsa-miR-7975
